GO term: response to metal ion
Species: Macaca mulatta
Database: Gene Ontology annotations
Description: Any process that results in a change in state or activity of a cell or an organism (in terms of movement, secretion, enzyme production, gene expression, etc.) as a result of a metal ion stimulus.
Identifier: GO:0010038
Synonyms: response to metal
Parent terms: is a response to chemical
Child terms with annotated genes: response to iron ion (13); response to manganese ion (3); response to zinc ion (29); response to lithium ion (5); response to lead ion (1); response to cobalt ion (1); response to magnesium ion (5); response to potassium ion (9); response to cadmium ion (18); response to copper ion (23); response to mercury ion (4); response to calcium ion (75); cellular response to metal ion (97); stress response to metal ion (19)
Aspect: biological process
Evidence codes: IEA electronic annotation

Genes annotated directly: involved in, IEA (4):
- B2M (beta-2-microglobulin)
- CUTA (cutA divalent cation tolerance homolog)
- GPHN (gephyrin)
- MTF1 (metal regulatory transcription factor 1)

Further genes annotated to more specific terms (146):
- BMP6 (bone morphogenetic protein 6)
- A0A5F8A269
- TRPC3 (transient receptor potential cation channel subfamily C member 3)
- KCNMB1 (potassium calcium-activated channel subfamily M regulatory beta subunit 1)
- ECT2 (epithelial cell transforming 2)
- CALM1 (calmodulin 1)
- SLC30A1 (solute carrier family 30 member 1)
- CHP2 (calcineurin like EF-hand protein 2)
- HOMER1 (homer scaffold protein 1)
- ADD1 (adducin 1)
- CLIC4 (chloride intracellular channel 4)
- GLRA2 (glycine receptor alpha 2)
- LOC711440 (aldo-keto reductase family 1 member C3)
- BRAF (B-Raf proto-oncogene, serine/threonine kinase)
- CACNA1H (calcium voltage-gated channel subunit alpha1 H)
- SLC30A8 (solute carrier family 30 member 8)
- TRPM2 (transient receptor potential cation channel subfamily M member 2)
- TRPV6 (transient receptor potential cation channel subfamily V member 6)
- SNCA (synuclein alpha)
- TFR2 (transferrin receptor 2)
- HAMP (hepcidin antimicrobial peptide)
- VPS54 (VPS54 subunit of GARP complex)
- ADCY7 (adenylate cyclase 7)
- ITPR3 (inositol 1,4,5-trisphosphate receptor type 3)
- DLG2 (discs large MAGUK scaffold protein 2)
- MT1F
- ADGRV1 (adhesion G protein-coupled receptor V1)
- THBS1 (thrombospondin 1)
- MCOLN1 (mucolipin TRP cation channel 1)
- ZNF658 (zinc finger protein 658)
- LOC709712 (metallothionein 1H-like)
- CALM3 (calmodulin 3)
- ALOX15 (arachidonate 15-lipoxygenase)
- SLC11A2 (solute carrier family 11 member 2)
- GUCA1C (guanylate cyclase activator 1C)
- SLC25A24 (solute carrier family 25 member 24)
- ZACN (zinc activated ion channel)
- CASR (calcium sensing receptor)
- SEC31A (SEC31 homolog A, COPII coat complex component)
- CRHBP (corticotropin releasing hormone binding protein)
- PARK7 (Parkinsonism associated deglycase)
- LGMN (legumain)
- AQP2 (aquaporin 2)
- SLC11A1 (solute carrier family 11 member 1)
- MEF2A (myocyte enhancer factor 2A)
- ANXA11 (annexin A11)
- IL1A (interleukin 1 alpha)
- ITPKC (inositol-trisphosphate 3-kinase C)
- FXN (frataxin)
- CALM2 (calmodulin 2)
- STK39 (serine/threonine kinase 39)
- ITPKB (inositol-trisphosphate 3-kinase B)
- FBP1 (fructose-bisphosphatase 1)
- KCNMB4 (potassium calcium-activated channel subfamily M regulatory beta subunit 4)
- CYP11B1 (cytochrome P450 family 11 subfamily B member 1)
- MICU3 (mitochondrial calcium uptake family member 3)
- MT4 (metallothionein 4)
- KCNMB3 (potassium calcium-activated channel subfamily M regulatory beta subunit 3)
- CPNE9 (copine family member 9)
- MICU2 (mitochondrial calcium uptake 2)
- CPNE3 (copine 3)
- MT3 (metallothionein 3)
- LOC708874 (metallothionein 1 -like)
- ACER1 (alkaline ceramidase 1)
- MT1X (metallothionein 1X)
- SLC30A3 (solute carrier family 30 member 3)
- IQGAP1 (IQ motif containing GTPase activating protein 1)
- RASAL1 (RAS protein activator like 1)
- FGG (fibrinogen gamma chain)
- ACO1 (aconitase 1)
- CDH1 (cadherin 1)
- KCNJ10 (potassium inwardly rectifying channel subfamily J member 10)
- CPNE2 (copine 2)
- A0A5F8A118
- HFE (homeostatic iron regulator)
- SLC25A12 (solute carrier family 25 member 12)
- PRKAA1 (protein kinase AMP-activated catalytic subunit alpha 1)
- HIF1A (hypoxia inducible factor 1 subunit alpha)
- CAPN3 (calpain 3)
- MT1G
- PRND (prion like protein doppel)
- SLC34A1 (solute carrier family 34 member 1)
- AHCYL1 (adenosylhomocysteinase like 1)
- LOC709619 (metallothionein 1-like)
- SLC39A8 (solute carrier family 39 member 8)
- PAM (peptidylglycine alpha-amidating monooxygenase)
- AKR1C1 (aldo-keto reductase family 1, member C1 (dihydrodiol dehydrogenase 1; 20-alpha (3-alpha)-hydroxysteroid dehydrogenase))
- ALOX5AP (arachidonate 5-lipoxygenase activating protein)
- CPNE8 (copine 8)
- SLC13A5 (solute carrier family 13 member 5)
- RASGRP2 (RAS guanyl releasing protein 2)
- SLC25A39 (solute carrier family 25 member 39)
- PRNP (prion protein)
- CRIP1 (cysteine rich protein 1)
- PRKAA2 (protein kinase AMP-activated catalytic subunit alpha 2)
- RYR2 (ryanodine receptor 2)
- FGB (fibrinogen beta chain)
- TUBA4A (tubulin alpha 4a)
- GLRA1 (glycine receptor alpha 1)
- LOXL2 (lysyl oxidase like 2)
- SLC41A1 (solute carrier family 41 member 1)
- IMPA2 (inositol monophosphatase 2)
- WNT5A (Wnt family member 5A)
- SLC25A13 (solute carrier family 25 member 13)
- TRPC1 (transient receptor potential cation channel subfamily C member 1)
- ITPKA (inositol-trisphosphate 3-kinase A)
- CPNE7 (copine 7)
- KCNMB2 (potassium calcium-activated channel subfamily M regulatory beta subunit 2)
- LRRK2 (leucine rich repeat kinase 2)
- KCNA1 (potassium voltage-gated channel subfamily A member 1)
- CYP11B2 (cytochrome P450 family 11 subfamily B member 2)
- ATP7A (ATPase copper transporting alpha)
- BCL2 (BCL2 apoptosis regulator)
- CARF (calcium responsive transcription factor)
- TTN (titin)
- TNNT2 (troponin T2, cardiac type)
- SLC13A2 (solute carrier family 13 member 2)
- DLG4 (discs large MAGUK scaffold protein 4)
- PPP3CA (protein phosphatase 3 catalytic subunit alpha)
- LOC709451 (metallothionein 1-like)
- HPCA (hippocalcin)
- CCND2 (cyclin D2)
- HSF1 (heat shock transcription factor 1)
- ATP7B (ATPase copper transporting beta)
- SLC30A2 (solute carrier family 30 member 2)
- ATP13A2 (ATPase cation transporting 13A2)
- MT2A (metallothionein 2A)
- RASA4B (RAS p21 protein activator 4B)
- MICU1 (mitochondrial calcium uptake 1)
- KCNMA1 (potassium calcium-activated channel subfamily M alpha 1)
- MT1E (metallothionein 1E)
- SLC30A4 (solute carrier family 30 member 4)
- ADAM9 (ADAM metallopeptidase domain 9)
- HVCN1 (hydrogen voltage gated channel 1)
- SCN5A (sodium voltage-gated channel alpha subunit 5)
- SLC30A10 (solute carrier family 30 member 10)
- HAAO (3-hydroxyanthranilate 3,4-dioxygenase)
- PLCG2 (phospholipase C gamma 2)
- LOC709273 (metallothionein 1A-like)
- NEK7 (NIMA related kinase 7)
- TF (transferrin)
- KCNH1 (potassium voltage-gated channel subfamily H member 1)
- SMPD1 (sphingomyelin phosphodiesterase 1)
- NEUROD2 (neuronal differentiation 2)
- CPNE6 (copine 6)
- CALML3 (calmodulin like 3)
